Organism: Homo sapiens
Source: ChEA3 tissue library, breast
Content: genes co-expressed with the factor in samples of this tissue

Co-expressed genes (300):
RP11-364M6.1, AC005255.6, GSTM2P1, TRBV29OR9-2, CDH16, OR7A10, SLC66A2P1, SOX21, BSN, IL27, MTND4P8, MYBPC3, STOML1, RP11-758I14.2, MYO1H, TRBV7-2, OR2J3, PPY, CNN2P1, RP11-350E12.5, SLC22A11, PRM2, RP11-139E19.2, TMEM38A, PITX3,
REM2, RPL30P6, KRTAP12-4, KCNV2, OR10H5, RP11-788A1.1, JPH3, RP11-12D5.3, PRSS3P5, CTBP2P3, HTR1A, WBP1LP11, KRTAP9-12P, OR10B1P, RP11-347H15.6, AC016696.1, RP11-113D6.3, SYF2P1, TOMM22P3, TSEN15P3, RP11-158C21.2, IGHV3-54, IFNA5, OR5F2P, RP11-643N23.2,
LCN8, SLC6A18, RP11-457P14.6, FKBP4P8, RPL12P40, RPL12P45, PRM3, ZACNP1, RP1-144C9.2, SDHCP1, FTLP16, AC006326.3, RP4-620E11.5, SLC6A2, H1-7, RP5-1014O16.1, AC114783.1, NAP1L4P2, OR51A5P, CHCHD4P5, OR7E97P, RPL6P2, RP6-29D12.2, SFRP5, SLC25A5P9,
LGALS4, RP11-566K19.8, CLIC4P3, TMEM59L, RP11-136I13.1, NMUR2, CD300C, KRTAP10-12, KRT3, ACTL7A, RPL23AP3, RP11-388E23.3, CFL1P8, OR6L1P, LETM1P2, OR13J1, CYCSP40, PSMA3P1, RP4-673D20.3, KRT35, RP11-368M16.6, KRT18P14, ERVW-2, MBL3P, GPHB5,
OR2AG2, PHOX2A, SUPT20HL1, ASIP, TEX44, NKX6-1, RP11-328P23.2, HMGN2P21, OR6C75, TRGV5P, TSEN2P1, TNFRSF8, RPL12P18, GEMIN8P3, OR5M3, RP11-832N8.1, FKBP4P7, GLRA4, RP11-320P11.1, PPP2R2B, SCN2B, GK2, DEFT1P, CYCSP44, ALG1L12P,
RP11-216M21.8, RPL23AP83, RPL17P35, RPL36AP33, RP11-629P16.1, CNIH2, ZNRF4, VN1R80P, FAM25BP, PAICSP2, GPR148, KIR2DS4, OR7H1P, SLC5A11, SLC29A4P1, RP11-146D12.5, YPEL4, LRRC3C, RP11-402P6.15, KIF4B, RP11-535I24.2, SRRM4, DPF1, OR7E19P, RABGEF1,
DKKL1P1, TRBV10-3, AL356806.3, TBX4, RP11-160N1.8, MAPKAPK5P1, ATP6V1E1P1, QRFP, SLC22A25, ESPNL, RP11-374M1.10, C20orf202, RAB6B, FGD2, SCRT1, ISM2, RP11-767C4.1, RP11-336N8.2, SPATA31F3, C11orf87, CD40, MAGEE2, GS1-388B5.3, RPSAP65, ADGRB2,
RPL35AP35, TNP2, NYNRIN, RP11-814E24.3, RP11-415K20.1, RCC2P4, DNAH17, RPN1, EGLN1P1, RP11-1166P10.6, CYP11B2, OR8D2, OR9Q2, ABCC6P2, SAGE3P, CRYGB, CTD-2571E19.3, RP11-344N17.12, OR14K1, CTD-2021A8.2, CTD-2195M18.2, RP11-203F10.1, VPREB1, OR7E154P, TARS2P1,
RP11-340I6.5, CDV3P1, TRBV20OR9-2, SOX3, FTLP4, NTSR1, RPL12P43, RPL23AP72, PHKG1P2, RPS17P8, OR51V1, HRK, RP11-86K22.1, SLC25A47P1, SLX9P3, RP11-613E4.4, RP11-561N12.5, ABHD17AP9, CTD-2026D23.1, CDRT15, APOBR, SIGLEC20P, ZSCAN1, RP4-593M8.1, CICP11,
AC012354.8, RP11-478C1.8, OR8R1P, TRIM31, HOXD4, SH2D4B, GPC5, AC118758.1, ARF1P3, GAL3ST1, CHCT1, OR7A15P, TRIM60P19, NTRK1, RP1-319M7.2, TMEM240, RUNDC3B, RP4-756H11.4, DBX1, ZNF584, AC073135.4, GGTLC1, RP11-555K2.2, PAICSP3, FAM153CP,
GAST, VPS37D, BHLHE23, TRBV11-3, IGHV1-24, RP11-77O7.1, MAFA, TCP10L3, NPAS4, WDR87, TRBV7-3, ABC12-47964100C23.1, RPL23AP41, WARS1, USP17L5, CCM2L, LUZP2, RP1-95L4.4, HKDC1, TEX26, ASMT, GHRHR, RPS2P1, MTHFD2P6, HNRNPDLP4,
RPL23AP12, ALX1, SEMA7A, HSPB9, AOC4P, PROK1, DOCK11P1, RHBG, RP11-639F1.3, TMEM179, IRF1, KRTAP5-4, GARIN5B, DGKG, OR2Y1, TM4SF4, PRPF40B, OTP, RP11-568K15.2, PRDM10, ATP5MC2P1, FAM166AP10, CTD-2587H24.1, RP11-508N22.9, SOBP

Transcription factor: MYRF (myelin regulatory factor)
